Transcription factor: TERB1 (telomere repeat binding bouquet formation protein 1)
Species: Homo sapiens
Database: ChEA3 tissue library, ovary
Content: genes co-expressed with the factor in samples of this tissue

Co-expressed genes (300):
AC005255.6, ACE3P, SPATA7, TNPO1P3, LILRB5, ALOX12P1, RP11-206P5.1, CTD-2057J6.2, OR10AB1P, AC112198.1, FSAF1, DSTNP4, RAC1P6, RP11-635O16.1, CNOT7P2, RP5-828K20.1, IGBP1P3, NOC2LP2, RPL23AP93, PRAMEF2, NAT8B, RP11-277I20.3, UTY, CWH43, ENO1P3,
AC009274.6, RP11-261C10.8, RP11-96L14.7, KRT18P57, RBM22P1, IGBP1P5, DEFA10P, GJD4, FOXR2, RHOT1P1, MTCO1P25, MRPL48P1, SUGT1P2, CUZD1, ENO1P2, TMEM78, OR7E101P, SLC6A3, EIF4A1P8, GAPDHP75, MSNP1, COL6A4P2, CCDC116, DUX4L51, TTC23,
RP11-357K9.2, CT45A11P, ZNF835, CTB-167G5.6, KIF4B, CFL1P2, OR51G2, SPATA3, FSCB, RP11-497H16.5, RFT1, HNRNPA1P68, NPAP1P2, BCO2, VN1R1, AGBL2, NYX, ITK, RP11-700P18.1, RPL23AP32, FRMPD1, FDPSP5, TBX6, NIM1K, CLIC4P1,
ZNF544, PALM2AKAP2, SLC25A45, RP11-611L7.2, GJD2, SNRPD1, RPL23AP34, MRLN, HMGB1P27, RP11-227D13.2, BPIFA3, SERF1A, KRT8P12, RCC2P7, FAM90A27P, NCR3, RP11-578O24.2, HMGB3P8, TMEM253, AC074141.1, NDUFA5P11, CENPIP1, DYNAP, ZNF676, TRIM7,
ABCB10P1, FBXW10, ZP4, NFE2, PLEKHD1, MFAP1, PSAPL1, MAN1C1, TRIM5, SYN3, OR2AT4, OSTCP1, RP4-775C13.1, CCDC170, TUBB8P7, FDPSP8, KIR2DL1, AC011242.5, CLEC7A, EIF4A1P9, POFUT3, NODAL, RPS20P33, PEX5L, KLHL2,
RP11-234A1.1, TNPO1P2, KDSR, ZNF174, RP11-20L24.1, MAPK8, AC024560.3, PRR23C, KYAT3, PPP1R14BP2, QRSL1P3, POMZP3, HSH2D, ZNF711, DUSP28, TSPO2, SLC4A1, MYOCD, FAR2P2, ZNF385C, VPS33A, VMAC, CEP57L1, KRT8P1, TMPRSS11BNL,
MTND5P11, RP11-175P13.3, SAYSD1, MLIP, LMX1A, MSANTD2, RALGPS1, AC009060.2, EGFLAM, ERCC8, AC013410.1, PGBD3, AURKAP1, ZNF385D, CA14, FDPSP1, LILRA2, RP1-232L22__B.1, LETM2, WDR19, LINC03042, H3P16, RP1-140J1.4, ACSBG1, MSS51,
SLITRK5, SOCS7, MRPS31P5, ZNF773, IFNG, IL17RD, RNF39, PKMP2, GHDC, DYNC2LI1, MTCO1P55, TRGC2, TAS2R3, HCG27, PCBD2, IDO2, ZNF549, EYS, RPS2P52, CTSW, REPS2, NUP35, UBXN1, TAS2R43, SEC14L6,
ZNF683, RP11-793H13.10, MNS1, RP11-354K4.1, ZNF669, GGCX, GABRA2, CFAP69, CTD-2262B20.1, LYPD5, CT45A2, FBXW12, FNBP4, GRAMD4P7, L3MBTL4, COLQ, ZCCHC8, MYO15A, CICP27, CALHM5, RP11-169L17.3, C1orf146, SLC47A2, RP11-44M6.3, CDC73,
RPGRIP1L, RAD51D, DHRS1, RP11-844P9.2, PCNX2, LL0XNC01-116E7.1, AL023806.1, LAMB4, RP11-458D21.5, RP1-164F3.8, PHTF1, CELF5, LRRC74BNL, PIP5K1P1, FFAR2, GU182352.1, DGAT2, ARHGAP6, RP11-757F18.3, PRPF39, BRWD1, CFAP221, PDCD6IPP2, FOXD2, AP1S3,
C13orf42, AC111200.2, HEMK1, SPARCL1, ALG9, CATIP, ZSCAN12, PHKB, PCDHB1, CCT6A3P, Z97634.3, ZCCHC18, TARS3, CD300LF, THAP6, PLA2G6, HYKK, DNAAF1, LYPLA2P2, AF111168.1, PCCA, PGBD4, APOBEC3D, UNGP1, FHIT,
RP11-492I2.1, RNF138P1, DCSTAMP, AL049794.1, ZNF850, RP11-454F8.2, RP11-38O23.4, CNTNAP3P1, CTC-539A10.7, FBXL22, FPGT-TNNI3K, PTPN6, RPL17P50, ACKR1, CIMAP1D, FBXL2, CC2D2A, CCDC74BP1, SCN2B, RP11-530N7.2, CHMP3, UBE2D1, C4orf36, HVCN1, CTD-3148I10.9
